Organism: Homo sapiens
Source: Harmonizome dataset GO Biological Process Annotations 2025
Set type: biological process
Association: gene-biological process associations from curated gene annotations
Measurement: association by literature curation

Genes (58):
- ATAD1 (ATPase family AAA domain containing 1)
- PLK2 (polo like kinase 2)
- SYT12 (synaptotagmin 12)
- EIF2AK4 (eukaryotic translation initiation factor 2 alpha kinase 4)
- RASGRF1 (Ras protein specific guanine nucleotide releasing factor 1)
- SHISA7 (shisa family member 7)
- PPP3CB (protein phosphatase 3 catalytic subunit beta)
- INSR (insulin receptor)
- NPAS4 (neuronal PAS domain protein 4)
- PJA2 (praja ring finger ubiquitin ligase 2)
- ABCA7 (ATP binding cassette subfamily A member 7)
- ACSS2 (acyl-CoA synthetase short chain family member 2)
- ARC (activity regulated cytoskeleton associated protein)
- NTF4 (neurotrophin 4)
- ATXN1 (ataxin 1)
- SLC8A3 (solute carrier family 8 member A3)
- LRRN4 (leucine rich repeat neuronal 4)
- TREM2 (triggering receptor expressed on myeloid cells 2)
- CUX2 (cut like homeobox 2)
- TH (tyrosine hydroxylase)
- PLCB1 (phospholipase C beta 1)
- CIC (capicua transcriptional repressor)
- NFATC4 (nuclear factor of activated T cells 4)
- CALB1 (calbindin 1)
- KLK8 (kallikrein related peptidase 8)
- SLC8A2 (solute carrier family 8 member A2)
- PRNP (prion protein (Kanno blood group))
- CHRFAM7A (CHRNA7 (exons 5-10) and FAM7A (exons A-E) fusion)
- VLDLR (very low density lipoprotein receptor)
- RELN (reelin)
- YTHDF1 (YTH N6-methyladenosine RNA binding protein F1)
- SCN2A (sodium voltage-gated channel alpha subunit 2)
- METAP1 (methionyl aminopeptidase 1)
- SGK1 (serum/glucocorticoid regulated kinase 1)
- ATXN1L (ataxin 1 like)
- ADCY8 (adenylate cyclase 8)
- APOE (apolipoprotein E)
- EIF4EBP2 (eukaryotic translation initiation factor 4E binding protein 2)
- PSEN1 (presenilin 1)
- FGF13 (fibroblast growth factor 13)
- CPEB3 (cytoplasmic polyadenylation element binding protein 3)
- APP (amyloid beta precursor protein)
- SHANK1 (SH3 and multiple ankyrin repeat domains 1)
- CAMK4 (calcium/calmodulin dependent protein kinase IV)
- SLC2A4 (solute carrier family 2 member 4)
- RGS14 (regulator of G protein signaling 14)
- KAT2A (lysine acetyltransferase 2A)
- LDLR (low density lipoprotein receptor)
- CAMK2N1 (calcium/calmodulin dependent protein kinase II inhibitor 1)
- LGMN (legumain)
- SLC6A1 (solute carrier family 6 member 1)
- TAFA2 (TAFA chemokine like family member 2)
- MUSK (muscle associated receptor tyrosine kinase)
- PTN (pleiotrophin)
- NETO1 (neuropilin and tolloid like 1)
- MAPT (microtubule associated protein tau)
- CHRNB2 (cholinergic receptor nicotinic beta 2 subunit)
- SHANK3 (SH3 and multiple ankyrin repeat domains 3)

Set: memory
The activities involved in the mental information processing system that receives (registers), modifies, stores, and retrieves informational stimuli. The main stages involved in the formation and retrieval of memory are encoding (processing of received information by acquisition), storage (building a permanent record of received information as a result of consolidation) and retrieval (calling back the stored information and use it in a suitable way to execute a given task). (Gene Ontology, GO_0007613)
Link: http://amigo.geneontology.org/amigo/term/GO:0007613
